Organism: Homo sapiens
Source: Gene Ontology annotations
Aspect: biological process
Evidence codes: IDA direct assay

Genes annotated directly (1):
- BMP4 (bone morphogenetic protein 4): acts upstream of or within, IDA PMID:8674409

GO term: epithelial cell proliferation involved in lung morphogenesis
The multiplication or reproduction of epithelial cells, resulting in the expansion of a cell population that contributes to the shaping of the lung.
Identifier: GO:0060502
Parent terms: is a epithelial cell proliferation; part of lung morphogenesis; part of lung epithelium development
